# rno-miR-509-3p

Organism: Rattus norvegicus
Source: miRDB v6.0
Method: targets predicted by MirTarget, scored from 50 to 100; a score above 80 is most likely real

Predicted targets, score 80 to 90 (16):
- Zbtb10 (zinc finger and BTB domain containing 10)
- Klhl7 (kelch-like family member 7)
- Gcnt1 (glucosaminyl (N-acetyl) transferase 1)
- Zfhx4 (zinc finger homeobox 4)
- Klhl28 (kelch-like family member 28)
- Rit2 (Ras-like without CAAX 2)
- Clec1a (C-type lectin domain family 1, member A)
- Bhlhe22 (basic helix-loop-helix family, member e22)
- Clcc1 (chloride channel CLIC-like 1)
- Lrrc39 (leucine rich repeat containing 39)
- Rbpjl (recombination signal binding protein for immunoglobulin kappa J region-like)
- Fam174a (family with sequence similarity 174, member A)
- Cldn16 (claudin 16)
- Gpr157 (G protein-coupled receptor 157)
- Mpp1 (MAGUK p55 scaffold protein 1)
- Pkn2 (protein kinase N2)

Predicted targets, score 90 to 100 (7):
- Cytl1 (cytokine like 1)
- Fmo5 (flavin containing dimethylaniline monoxygenase 5)
- Ppfia2 (PPFI scaffold protein A2)
- Rnf111 (ring finger protein 111)
- Tfdp1 (transcription factor Dp-1)
- Yme1l1 (YME1-like 1 ATPase)
- Ywhah (tyrosine 3-monooxygenase/tryptophan 5-monooxygenase activation protein, eta)
